GO term: mitochondrial translational termination
Species: Gallus gallus
Database: Gene Ontology annotations
Description: The process resulting in the release of a polypeptide chain from the ribosome in a mitochondrion, usually in response to a termination codon (note that mitochondria use variants of the universal genetic code that differ between different taxa).
Identifier: GO:0070126
Synonyms: mitochondrial translation termination
Parent terms: is a translational termination; part of mitochondrial translation
Aspect: biological process
Evidence codes: IBA biological aspect of ancestor; IEA electronic annotation

Genes annotated directly (3):
- MTRF1L (mitochondrial translational release factor 1 like): involved in, IBA; IEA
- MRPL58 (mitochondrial ribosomal protein L58): involved in, IBA; IEA
- MTRF1 (mitochondrial translation release factor 1): involved in, IEA
